Organism: Homo sapiens
Source: miEAA, miRTarBase mature

microRNAs (4):
hsa-miR-192-5p, hsa-miR-21-5p, hsa-miR-215-5p, hsa-miR-590-3p

microRNA set: SGCB
